Set: exocrine pancreas development (GO:0031017)
Species: Danio rerio
Database: FishEnrichr library GO Biological Process GeneRIF
Set type: genes linked to the term through PubMed papers that mention both

Genes (11):
cftr, epas1b, jag1b, jag2b, leg1.1, lnx2a, lnx2b, met, nom1, nr5a2, ptf1a
